Organism: Homo sapiens
Source: ChEA3 tissue library, breast
Content: genes co-expressed with the factor in samples of this tissue

Co-expressed genes (300):
PEG3, SEL1L2, AMPD1, CTD-2026G22.1, RHOXF1, SLN, TNNT3, CES1P1, TRDN, MMP27, MYL2, DHRS7C, AC002985.3, FABP4, MYF6, DCLRE1CP1, RP5-874C20.8, FGF16, MYOT, ART5, TRIM63, CATSPER3, DBX2, CTD-2528L19.4, SNCG,
SNCB, PPP1R14A, TOMM20L, SBK3, FAH, TNNI1, COX7A1, DRC1, CHURC1-FNTB, UROD, AL365273.1, PFN4, HFM1, SMTNL1, TNNI2, EGFL6, ASPH, RP11-578F21.6, FHL1, RARRES2, CLCN1, KCNIP1, LARP4P, MYH1, ANGPTL8,
CDO1, ZNF833P, HPGDS, CCDC178, DHDDS, CTTNBP2, PMF1-BGLAP, RP11-812D23.1, LGALS12, FBXL5, AC002310.11, KIF5A, ARPC4-TTLL3, ZNF559-ZNF177, AQP7P2, KRT18P9, NRAP, ACTN2, AC008074.1, MAP7D1, CES1, RP4-631H13.5, INMT-MINDY4, ENO3, EBF3,
UCP1, RP11-18B16.1, RAPSN, SLC26A10P, ANGPTL5, FAM32BP, FAM149A, ETFDH, RPS20P22, SCGB2B2, AQP11, MYOZ1, PRSS3P3, GTF2A1L, IQCC, ZKSCAN8P1, RSF1, OR7E11P, CUTC, GPX5, GZMH, FAM90A11, TNNT1, C1orf54, GSTA10P,
AC010547.9, PRAMEF6, RP11-23J9.7, NPM2, NUTF2P8, FGF17, CUBNP3, SYNDIG1L, MBD3L3, XTBD1P2, MRGPRE, MTCO1P35, GHC-1077H7.2, VN1R65P, SPMIP6, EMSY, OR5P3, PRAMEF8, SLC25A45, MTND4LP24, KHDC1P1, ATP6V0E1P2, RP11-97O12.3, RPSAP57, HES3,
A3GALT2, GUSBP4, OR4C1P, OR5AU1, FBLL1, RP11-405F3.2, OBP2A, INO80B, FGFR1, CTC-479C5.6, MBD3L4, RP11-137P24.5, OR10R3P, RP11-408E5.6, RP11-173E2.1, FAM25EP, RP11-419L9.1, VN1R96P, AC018717.2, RP11-679I18.4, CEACAMP6, PITX2, CFAP144P2, RP11-223J15.2, LHCGR,
ADAM20P3, RP11-3L10.3, NXF3, IHH, RP11-388K12.3, FCN2, TAAR6, ZNF861P, CD5L, OR1N2, OR8A2P, TPO, CRTC2, OR10C1, PROP1, HNRNPA1P20, OR6D1P, RP11-49K24.5, ZNHIT1P1, PNMA6A, HDGFL1, LETM2, LYZL1, CALY, OR10AD1,
RP11-710E1.1, U82695.5, SLC8A2, MYH7B, OR7E104P, MLNR, TLR12P, OR7E66P, MAGEB18, OR4C49P, AC023908.1, SPATA31A1, HNRNPA1P35, HNRNPA1P2, AE000658.25, GSX2, FAM181A, RPS3P7, CTC-311G1.2, LIN9, OR5M2P, SHISA6, BHLHA9, SLC32A1, GDF6,
RP11-89K11.1, UCN3, RBAK-RBAKDN, CH17-184J24.1, LONRF2P2, ASB14, U40455.1, FAHD2P1, UGT1A2P, RP11-108O10.8, TRAV7, RP11-158I3.1, RP1-292L20.2, PSMC1P4, TACC1P1, CRNN, OR7E83P, RPL5P7, MTCO2P4, RP11-790I12.6, RP11-4M23.7, ZIC3, RP11-941H19.1, WFIKKN2, AC083875.2,
LRFN2, RP11-107G24.3, OR6C1, DUS2, OR8A3P, RP11-56L13.4, CIROZ, XXBAC-B33L19.15, CTD-2537L20.1, RP11-5A11.1, RP11-22C11.1, PPP1R36, GIT2, HNRNPA3P7, GPX4, MTCO1P4, RP11-294C11.7, TRBV12-3, GRIA3, RP11-16F15.4, OR2L5, RP11-326K13.2, PRAMEF22, AC007394.3, CRIPTOP5,
SMPD4P2, OFD1P5Y, GOLGA8VP, RP11-510D21.2, RBM22P6, IFT54, PLIN1, OR56A3, RP3-465N24.5, MYH2, BTBD7P2, LRRC3B, RP11-693J15.3, APLP1, CDK7P1, RP11-1E11.1, UQCRHP1, CHRDL1, RP11-10G12.2, ZFP91-CNTF, MTND1P28, RP11-151M7.1, SPEG, KALRN, RPS23P5,
NSMCE4A, AIFM2, DES, HHATL, GAPDHP26, VDR, RP1-107N3.1, GGTLC2, OR52M1, HNRNPA1P4, ZNF605, OR7E41P, RP11-109G23.1, PRKAR2B, RP11-53I6.1, HNRNPA1P51, RP11-44N12.4, PPFIA1, TPCN2, RP11-851M3.1, OR6E1P, GNB3, RP13-177J6.4, MTIF3, RP11-19N8.2

Transcription factor: ZIM2 (zinc finger imprinted 2)
